# intellectual

Organism: Homo sapiens
Source: Harmonizome dataset GeneRIF Biological Term Annotations
Set type: biological term
Association: gene-biological term associations from literature-supported statements describing functions of genes
Measurement: association by literature curation

Genes (133):
ADD3, ADNP, ALDH4A1, AP4B1, AP4E1, AP4M1, ARHGAP4, ARID1B, ARPP21, ARX, ASMT, ASPM, ATRX, ATXN1, AVPR2, BCKDHA, BDNF, BRWD3, BSCL2, C12orf57, CADPS2, CCDC22, CDH15, CHAT, CLASP2,
CLPB, COX20, CTNNB1, DDC, DDX11, DEAF1, DHFR, DLG3, DNMT3A, DPYD, DRD4, DYRK1A, EHMT1, EIF2S3, FADS1, FADS2, FAR1, FBXO28, FBXO31, FMN2, FMR1, GATAD2B, HCFC1, HDAC8, HERC2,
HMGB3, HNRNPU, HUWE1, IGF1R, IL6, IQSEC2, JARID2, KDM5C, KIF4A, KIF5C, KIRREL3, LAMA2, LARP7, LIN7A, MAGT1, MAN1B1, MAOA, MBD5, MCM3AP, MECP2, MED23, MEF2C, METTL23, MIR137, MTR,
MTRFR, MTRR, MYT1L, NEWENTRY, NICOL1, NR2F1, NRG1, NRGN, NRXN1, NSDHL, NSUN2, PANK2, PCDH19, PDE4D, PGAP2, PGAP3, PGM3, PIGT, POMK, POMT1, PQBP1, PTCHD1, PTEN, RAB39B, RBBP8,
RBFOX1, RORA, SCN2A, SETD5, SLC18A3, SLC6A3, SLC6A4, SLC6A8, SMS, SNAP25, SNX14, SOX5, SPTAN1, STXBP1, SYNGAP1, SZT2, TAF2, TH, TPO, TRAPPC9, TRPS1, TTI2, TUBB2B, TUSC3, TWIST1,
USP9X, WASHC4, XYLT1, ZC3H14, ZC4H2, ZDHHC9, ZNF407, ZNF674
